Organism: Homo sapiens
Source: Enrichr library GeDiPNet 2023
Set type: genes associated with a disease
Resource: http://gedipnet.bicnirrh.res.in/

Genes (26):
- AGT (angiotensinogen)
- AGTR1 (angiotensin II receptor type 1)
- ARHGAP22 (Rho GTPase activating protein 22)
- CASP3 (caspase 3)
- CRP (C-reactive protein)
- GAD2 (glutamate decarboxylase 2)
- HS6ST3 (heparan sulfate 6-O-sulfotransferase 3)
- ICAM1 (intercellular adhesion molecule 1)
- KIAA0825 (KIAA0825)
- LINC01611 (long independently transcribed non-coding RNA 1611)
- LINC02196 (long independently transcribed non-coding RNA 2196)
- LINC02774 (long independently transcribed non-coding RNA 2774)
- LMO7 (LIM domain 7)
- LMO7-AS1 (LMO7 antisense RNA 1)
- MAN2A1 (mannosidase alpha class 2A member 1)
- MYSM1 (Myb like, SWIRM and MPN domains 1)
- NOX4 (NADPH oxidase 4)
- PLXDC2 (plexin domain containing 2)
- PON1 (paraoxonase 1)
- RBFOX1 (RNA binding fox-1 homolog 1)
- SIRT1 (sirtuin 1)
- SOD1 (superoxide dismutase 1)
- TBC1D4 (TBC1 domain family member 4)
- THBS1 (thrombospondin 1)
- UCHL3 (ubiquitin C-terminal hydrolase L3)
- VEGFA (vascular endothelial growth factor A)

Set: Diabetic Retinopathy
